Organism: Homo sapiens
Source: Harmonizome dataset GWASdb SNP-Phenotype Associations
Set type: phenotype
Association: gene-phenotype associations by manual GWAS curation
Measurement: genetic association by data aggregation from genome-wide association and other genetic association studies

Genes (196):
LACC1, HLA-DPB1, HLA-DPA1, CCDC122, TNFSF15, RIPK2, FILIP1, HLA-DQB1, HLA-B, HLA-C, HLA-DRA, HLA-DOB, PSORS1C1, IL10, MATN4, TAP2, ALS2CL, SEPHS1, ARHGEF28, DHDDS, SH3GL2, C6orf15, RPS6KA4, UPP2, CDC42BPG,
VARS2, IL23R, ANXA11, GNG2, GALNT15, CCHCR1, NOD2, MICA, TSBP1, MOG, BTNL2, ERAP1, POLR1HASP, HCP5, RSPO4, STAT4, KLRC4, ASTN2, PSORS1C2, TFCP2L1, CSMD1, HLA-F-AS1, MICB, DDR1, MUCL3,
CDH4, CRPPA, DDX39B, PLAC9, LTA, HCG18, RNF175, TRIM26, NFKBIL1, GRIK4, AHCY, FOXP1, CLASP2, MCPH1, ATP6V1G2, ATP6V1G2-DDX39B, CCDC180, GPA33, CFAP77, CNTN4, HLA-F, SFTA2, PTAR1, KDM4C, PPTC7,
GPM6A, POU5F1, MAGI2, KLRK1, HCG27, FBXL2, ROBO2, MUC22, RPTOR, DOCK4, AGBL1, WWC1, UBP1, PHACTR2, NSMCE2, GPR75-ASB3, SCHIP1, SHANK1, MCF2L2, DCC, DISP2, ZC3H13, CDK19, WDFY4, TMEM35A,
LOC647323, UROC1, LDB2, CNOT2, EFCAB11, AVEN, PPP1R10, MDC1, KIF26B, JARID2, ASIC2, PCDH7, TBC1D22A, LUZP2, ERLEC1, RYR2, IL1R2, PDZRN4, SDK2, MS4A15, SLC36A1, WWTR1, CACNG4, KTN1, POU6F2,
PCSK6, LOC339298, NUTM1, CCDC42, ASB3, CDCP1, PENK, FAM169BP, LPP, PRNT, IKZF5, LOC100287329, DAAM1, ALDH9A1, CKMT2, ACSBG1, FXYD5, ERC2, FYCO1, ILDR1, KANK1, CDHR3, ZBTB7C, NPHP4, AGTR1,
CDSN, ARPC1A, PPM1L, PDZD2, ARMC9, MYL2, TMPRSS4, MYO1D, TCF19, FRMD4A, CPVL, STIM1, L3HYPDH, GLIS3, PRAG1, LINGO2, NNT, CALN1, STK32B, PTPRM, ZNF385D, BSN, PLGRKT, ZNF451, WWOX,
MACROD2, BEST3, MORN5, STMN2, TP73, ZPBP, MTCH1, LOC401324, CTNNA2, UBAC2, FNDC1, CDC42BPA, LDLRAD3, TMEM44, ST8SIA5, APCDD1L, NTN1, MSRA, PRR5L, UBASH3B, MS4A10

Gene list: granulomatosis
Formation of multiple granulomas, i.e., localized nodular foci inflammation. (Human Phenotype Ontology, HP_0002955)
Link: http://jjwanglab.org/gwasdb/gwasdb2/gwasdb2/go_trait/HP:0002955
